Relations of Homo sapiens SCAMP2 in MSigDB transcription factor motif sets, through Pathway Commons

SCAMP2 has its expression controlled by ELK1; ETV7; GABPA; GABPB1; GABPB2; HIF1A; NRF1; TCF3.